# glomerulonephritis

Organism: Homo sapiens
Source: Alliance of Genome Resources disease annotations
Evidence codes: IAGP association of genotype and phenotype; IDA direct assay; IEA electronic annotation; IEP expression pattern; IMP mutant phenotype

A nephritis that causes inflammation of the glomeruli located in kidney.

Associated genes (63):
- PDGFB (platelet derived growth factor subunit B): implicated via orthology, IEA based on Pdgfb (Rno)
- TF (transferrin): marker, IEP PMID:22607047
- ACE (angiotensin I converting enzyme): implicated via orthology, IEA based on Ace (Rno)
- ALOX5AP (arachidonate 5-lipoxygenase activating protein): marker via orthology, IEA based on Alox5ap (Rno)
- LTC4S (leukotriene C4 synthase): marker via orthology, IEA based on Ltc4s (Rno)
- C3 (complement C3): implicated via orthology, IEA based on C3 (Rno)
- LTBP1 (latent transforming growth factor beta binding protein 1): marker via orthology, IEA based on Ltbp1 (Rno)
- FCGR2B (Fc gamma receptor IIb): implicated, IAGP PMID:19640933
- CX3CR1 (C-X3-C motif chemokine receptor 1): implicated via orthology, IEA based on Cx3cr1 (Rno)
- CCL1 (C-C motif chemokine ligand 1): marker via orthology, IEA based on Ccl1 (Rno)
- SMAD1 (SMAD family member 1): marker via orthology, IEA based on Smad1 (Rno)
- SPP1 (secreted phosphoprotein 1): implicated via orthology, IEA based on Spp1 (Rno)
- ITGB1 (integrin subunit beta 1): marker via orthology, IEA based on Itgb1 (Rno)
- FN1 (fibronectin 1): marker, IEP PMID:20484935
- TBXAS1 (thromboxane A synthase 1): implicated via orthology, IEA based on Tbxas1 (Rno)
- ANXA5 (annexin A5): marker via orthology, IEA based on Anxa5 (Rno)
- FBN1 (fibrillin 1): marker via orthology, IEA based on Fbn1 (Rno)
- CSF1 (colony stimulating factor 1): marker, IEP PMID:11477167
- VCAM1 (vascular cell adhesion molecule 1): marker, IEP PMID:18574676
- TPO (thyroid peroxidase): implicated, IDA PMID:8393543
- ADM (adrenomedullin): marker via orthology, IEA based on Adm (Rno)
- CNDP1 (carnosine dipeptidase 1): implicated, IAGP PMID:20851293
- AIF1 (allograft inflammatory factor 1): marker via orthology, IEA based on Aif1 (Rno)
- PLA2G7 (phospholipase A2 group VII): marker, IEP PMID:8730430
- PRF1 (perforin 1): implicated via orthology, IEA based on Prf1 (Rno)
- MTHFR (methylenetetrahydrofolate reductase): implicated, IAGP PMID:22111818
- AGTR2 (angiotensin II receptor type 2): implicated via orthology, IEA based on Agtr2 (Rno)
- PTK2B (protein tyrosine kinase 2 beta): marker, IEP PMID:11774117
- CX3CL1 (C-X3-C motif chemokine ligand 1): marker via orthology, IEA based on Cx3cl1 (Rno)
- FOS (Fos proto-oncogene, AP-1 transcription factor subunit): marker via orthology, IEA based on Fos (Rno)
- TNFRSF1B (TNF receptor superfamily member 1B): marker, IEP PMID:23400706
- CD59 (CD59 molecule (CD59 blood group)): implicated via orthology, IEA based on Cd59b (Rno)
- VEGFA (vascular endothelial growth factor A): implicated, IDA PMID:15195119
- IL1RN (interleukin 1 receptor antagonist): implicated, IDA PMID:22241891
- ITGB3 (integrin subunit beta 3): marker via orthology, IEA based on Itgb3 (Rno) | marker, IEP PMID:11051455
- CCL7 (C-C motif chemokine ligand 7): implicated via orthology, IEA based on Ccl7 (Rno)
- SERPINE1 (serpin family E member 1): implicated, IMP PMID:12897205
- C6 (complement C6): implicated via orthology, IEA based on C6 (Rno)
- COL4A3 (collagen type IV alpha 3 chain): implicated via orthology, IEA based on Col4a3 (Rno)
- MMP3 (matrix metallopeptidase 3): marker, IEP PMID:15034162 | marker via orthology, IEA based on Mmp3 (Rno)
- TNFRSF1A (TNF receptor superfamily member 1A): marker, IEP PMID:20525973; IEP PMID:23400706
- KLKB1 (kallikrein B1): marker, IEP PMID:2173275
- C1QA (complement C1q A chain): implicated, IAGP PMID:8840296
- GAS6 (growth arrest specific 6): implicated via orthology, IEA based on Gas6 (Rno)
- IFNG (interferon gamma): marker, IEP PMID:21546865
- MS4A1 (membrane spanning 4-domains A1): marker via orthology, IEA based on Ms4a1 (Rno)
- AXL (AXL receptor tyrosine kinase): implicated via orthology, IEA based on Axl (Rno)
- CD163 (CD163 molecule): marker, IEP PMID:26339412
- EP300 (EP300 lysine acetyltransferase): marker, IEP PMID:17125594
- GJA5 (gap junction protein alpha 5): marker via orthology, IEA based on Gja5 (Rno)
- BDKRB1 (bradykinin receptor B1): marker, IEP PMID:20448019
- PTAFR (platelet activating factor receptor): implicated via orthology, IEA based on Ptafr (Rno)
- F2 (coagulation factor II, thrombin): marker, IEP PMID:15164604 | implicated, IDA PMID:17519558
- SCGB1A1 (secretoglobin family 1A member 1): implicated, IDA PMID:18558621
- GDNF (glial cell derived neurotrophic factor): implicated, IMP PMID:22105543
- MPO (myeloperoxidase): marker, IEP PMID:19238910
- ALOX15 (arachidonate 15-lipoxygenase): marker via orthology, IEA based on Alox15 (Rno)
- AGT (angiotensinogen): marker via orthology, IEA based on Agt (Rno)
- ITGA3 (integrin subunit alpha 3): marker via orthology, IEA based on Itga3 (Rno)
- NGF (nerve growth factor): marker, IEP PMID:19169037
- PDGFD (platelet derived growth factor D): implicated via orthology, IEA based on Pdgfd (Rno)
- CFI (complement factor I): implicated via orthology, IEA based on Cfi (Mmu)
- NPPA (natriuretic peptide A): marker, IEP PMID:12654066

Further genes annotated to more specific terms (180):
A2M ABCA1 ACKR1 ACSM3 ACTN1 ACTN2 ACTN3 ACTN4 ACTR3 ADD1 ADD2 AGER AGTR1 ANGPT2 ANLN APOC3 APOE B4GALT1 BAX BCL2 C7 CASP9 CCL17 CCL18 CCL2
CCL20 CCL22 CCL3 CCL3L1 CCL3L3 CCL4 CCL4L1 CCL4L2 CCL5 CCN2 CCR5 CCR6 CD14 CD2AP CD40 CD40LG CD80 CDK2 CDKN1A CDKN1B CFB CFH CFHR5 CHGA CLU
CMAS COL1A1 CRB2 CRP CSF1R CTLA4 CXCL12 CXCR1 CXCR2 DGKE DUSP1 EDN1 EGF F5 FABP1 FAS FCAR FCGR2A FCGR3A FGFR1 GADD45G HAVCR1 HBEGF HLA-DPB1 HLA-DQA1
HLA-DQB1 HLA-DRB1 HR HSPB1 IGF1R IL10 IL13 IL17A IL18 IL1B IL4 INF2 ITGA4 ITGA8 ITGAM JUND LCN2 LGALS1 LIPC LPL LRP2 LRPAP1 MAGI2 MAP3K5 MAPK14
MAPK8 MBL2 MIF MIR125A MIR193A MIR20A MME MMP1 MMP12 MMP14 MMP2 MMP9 MTOR MTR MUC20 MYO1E MYO9A MYOC NOS2 NPHS1 NPHS2 NPNT NQO1 NR3C1 NR4A1
OTUB1 PAX2 PDCD1 PDE5A PF4 PF4V1 PFN1 PIAS1 PLAUR PLCE1 PLEKHA7 PPARG PPP3CA PPP3CB PTGER2 PTGER3 PTGS1 PTPRU RAP1GAP RAPGEF1 RGS2 RHOA RNLS SELE SELL
SELP SERPINB7 SHC1 SHH SLIT2 SNRPE SOX18 SPARC SPRY2 SRGAP1 STAT4 STAT6 SYK TGFBR2 TLR1 TLR9 TMEM63C TNF TNFAIP2 TNFRSF11B TNFSF13B TNFSF14 TRIM8 TRPC6 TSLP
VLDLR VWF WAS XCL1 XCL2

Identifier: DOID:2921
Synonyms: Bright disease
Parent terms: is a nephritis; is a Glomerular Diseases
Child terms with annotated genes: glomerulosclerosis (56); lupus nephritis (33); lipoid nephrosis (6); membranous glomerulonephritis (26); acute proliferative glomerulonephritis (17); IgA glomerulonephritis (52); rapidly progressive glomerulonephritis (17); anti-basement membrane glomerulonephritis (47); mesangial proliferative glomerulonephritis (37)
